Transcription factor: HNF1B (HNF1 homeobox B)
Species: Homo sapiens
Database: DoRothEA
Confidence scale: A (highest, curated) to E (lowest, predicted from motifs or co-expression)

Confidence C, positive mode of regulation (40):
- HDAC4 (histone deacetylase 4)
- MYO16 (myosin XVI)
- LPP (LIM domain containing preferred translocation partner in lipoma)
- GPR39 (G protein-coupled receptor 39)
- VEPH1 (ventricular zone expressed PH domain containing 1)
- CNKSR3 (CNKSR family member 3)
- MAL2 (mal, T cell differentiation protein 2)
- PHEX (phosphate regulating endopeptidase X-linked)
- ARHGEF28 (Rho guanine nucleotide exchange factor 28)
- ANXA10 (annexin A10)
- GLIS3 (GLIS family zinc finger 3)
- WDR72 (WD repeat domain 72)
- GPR160 (G protein-coupled receptor 160)
- ATP6AP1L (ATPase H+ transporting accessory protein 1 like (pseudogene))
- PLEKHG3 (pleckstrin homology and RhoGEF domain containing G3)
- HAVCR1 (hepatitis A virus cellular receptor 1)
- ACSL5 (acyl-CoA synthetase long chain family member 5)
- SH3KBP1 (SH3 domain containing kinase binding protein 1)
- TMCO5A (transmembrane and coiled-coil domains 5A)
- EHF (ETS homologous factor)
- AKR1C3 (aldo-keto reductase family 1 member C3)
- BMPR1B (bone morphogenetic protein receptor type 1B)
- LYRM1 (LYR motif containing 1)
- B3GALT5 (beta-1,3-galactosyltransferase 5)
- ARHGAP24 (Rho GTPase activating protein 24)
- FXYD2 (FXYD domain containing ion transport regulator 2)
- PTP4A1 (protein tyrosine phosphatase 4A1)
- TM4SF4 (transmembrane 4 L six family member 4)
- ADGRL2 (adhesion G protein-coupled receptor L2)
- NRXN1 (neurexin 1)
- KCNIP4 (potassium voltage-gated channel interacting protein 4)
- EPS8 (EGFR pathway substrate 8, signaling adaptor)
- TINAG (tubulointerstitial nephritis antigen)
- CEMIP2 (cell migration inducing hyaluronidase 2)
- AFDN (afadin, adherens junction formation factor)
- GRAMD2B (GRAM domain containing 2B)
- ADGRV1 (adhesion G protein-coupled receptor V1)
- PARD3 (par-3 family cell polarity regulator)
- ZNF438 (zinc finger protein 438)
- SPINK1 (serine peptidase inhibitor Kazal type 1)
